PMC4149353-pone.0102909.s003.xlsx-Striatum NonPD DOWN-Unnamed 1
Homo sapiens, Enrichr library Rummagene signatures

Study: PMC4149353
Set type: gene sets mined from supplementary tables of open-access papers
Resource: https://rummagene.com/

Labelled down (12):
MAZ, MC3R, MC4R, MC5R, NANOG, NANOGP1, NANOGP8, PAX6, RXRA, SP1, VDR, ZNF202
